# hsa-miR-200a

Organism: Homo sapiens
Source: miRecords validated targets

Validated targets (10):
- ZEB2 (zinc finger E-box binding homeobox 2): PMID 18376396, 20037478
- BAP1 (BRCA1 associated deubiquitinase 1): PMID 20005803
- ELMO2 (engulfment and cell motility 2): PMID 20005803
- ERBIN (erbb2 interacting protein): PMID 20005803
- ZEB1 (zinc finger E-box binding homeobox 1): PMID 18376396
- KLHL20 (kelch like family member 20): PMID 20005803
- WDR37 (WD repeat domain 37): PMID 20005803
- PTPRD (protein tyrosine phosphatase receptor type D): PMID 20005803
- CTNNBIP1 (catenin beta interacting protein 1): PMID 19703993
- ZFPM2 (zinc finger protein, FOG family member 2): PMID 20005803
